# SET2

Organism: Homo sapiens
Source: Harmonizome dataset COSMIC Cell Line Gene Mutation Profiles
Set type: cell line
Association: gene-cell line associations by mutation of gene in cell line
Measurement: gene mutation by data aggregation

Acute myeloid leukemia cell line. Human essential thrombocythemia cell line; established from the peripheral blood of a 71-year-old woman with essential thrombocythemia at megakaryoblastic leukemic transformation. (BRENDA Tissue and Enzyme Source Ontology, BTO_0004766)

Genes (492):
A1BG, AARSD1, ABCA4, ABCB5, ABCB6, ACLY, ACP5, ACTG1, ACTR10, ACY3, ADAMTS1, ADAMTS14, ADAMTS3, ADAMTS5, ADAMTSL2, ADGRA1, ADGRF3, ADGRG4, ADGRL4, ADRB1, AGXT2, AHNAK2, AKAP9, ALDH1L2, ALK,
ALMS1, ANK2, ANK3, ANKRD12, ANKRD29, ANKRD60, ANO5, ANXA13, AP2B1, ARAF, ARHGEF26, ARID3B, ARID5A, ARID5B, ARNT, ARSJ, ATP10A, ATP2C2, ATP5F1B, ATP7B, ATP8A2, ATP8B2, ATP9B, ATXN7L1, BAHCC1,
BBS2, BCAS2, BIN3, BLMH, BMP1, BMP8B, BPTF, BRD10, BRINP3, C1QL2, CACNA2D2, CAMK1G, CARD11, CARNS1, CBLB, CCDC150, CCN6, CD163, CDC42EP2, CDCA2, CDCP2, CDH5, CELF4, CEP128, CEP152,
CEP170B, CEP97, CFAP46, CFAP70, CFAP73, CHFR, CHRNG, CIC, CNR2, CNTRL, COL17A1, COL28A1, COL6A2, COLQ, CPSF1, CR1L, CRTC2, CRYBG1, CRYGB, CSMD1, CSMD2, CSMD3, CTNND2, CYLC1, CYP4Z1,
CYTH4, DCHS2, DCST2, DGKQ, DHCR24, DHX38, DISC1, DMBT1, DMRTC2, DNAH17, DNAH3, DNAH6, DNAH8, DNM1L, DOCK6, DPF1, DRC3, DSCAML1, DUSP13B, DYRK3, EFL1, EIF3A, EIF4G1, EIF4G2, ELMO3,
ENPP2, ENTPD8, EPB41L1, EPHA4, EPHA7, EPPK1, ERBB2, ERBB4, ERN2, ETV4, EWSR1, EXD2, EXOC5, EXOC6, EXOSC9, FAM135B, FAM149A, FAM184B, FAM86C1P, FAT3, FBN2, FBN3, FBXW10, FCER2, FCGR2A,
FGD5, FHAD1, FLG, FNDC3B, FOXN1, FREM1, FRMPD2, FRY, FRYL, FUT5, FUT7, FXYD5, GALR2, GAP43, GBP2, GBP4, GBX1, GCH1, GK2, GLA, GLE1, GLIS2, GLYATL3, GNB1L, GOLGA7,
GPR107, GTF2E1, GUSB, HADHA, HAUS3, HEATR4, HGS, HIP1, HK2, HLA-DPB1, HNMT, HOXA1, HS3ST3B1, HSPG2, HYDIN, IDUA, IER5L, IFNA4, IFNAR2, IFNGR2, IGDCC3, IL1RN, IL2RB, IL4, INCENP,
INSM1, INTS9, INVS, IPO4, IPO9, IQGAP3, IRF2BPL, IRS4, IRX6, ITIH5, ITPR2, JAK2, JMY, KCNG2, KCNMA1, KDM4B, KIF26A, KIF9, KLF1, KLF12, KLHL40, KLK3, KNTC1, KRT12, KRT78,
KRTAP10-11, KRTAP10-7, KTN1, LAD1, LAMB2, LAMP3, LBP, LCA5L, LHX1, LILRA3, LILRB5, LIPE, LMBRD2, LMTK3, LOXL4, LPA, LRP1B, LRRC42, LRRC46, LRSAM1, LTC4S, LY9, MAGEB10, MAGEC1, MAGI1,
MANEAL, MAP1A, MAP3K14, MAP3K19, MAP3K20, MAPK7, MAPKAPK5, MAPKBP1, MASP2, MCU, MDFI, MED17, MED26, MEGF8, MINDY2, MMP8, MORC1, MORN1, MRFAP1L1, MRM1, MROH7, MRPL4, MRPL47, MRPS11, MRRF,
MSN, MUC12, MUC16, MUC5AC, MUC5B, MVD, MX1, MXRA5, MYBBP1A, MYH6, MYO18B, N4BP2, NEB, NEDD4L, NFE2L1, NFKB1, NIN, NLRP8, NME7, NNT, NONO, NOTCH2, NOX3, NOXO1, NR2E3,
NRIP1, NSMAF, NT5E, NTRK1, NUFIP2, NUP155, NYNRIN, OC90, OGT, OR10AG1, OR1E1, OR1K1, OR2T2, OR4A15, OR51B4, OR5AN1, OR5T3, OR9A2, OSBP2, PANK4, PCDH15, PCDH18, PCK2, PCM1, PCNT,
PCNX3, PDE1C, PEAR1, PEPD, PER2, PFAS, PGAM4, PGLYRP3, PHLDB2, PHLPP2, PIBF1, PIH1D2, PIK3C2B, PKHD1L1, PKNOX2, PLA2G15, PLAT, PLTP, POLQ, POLR2I, POSTN, PPP1R26, PRAME, PREX1, PRKAA1,
PRR12, PRR9, PSD3, PSMC4, PSMD13, PTGES3L, PTGES3L-AARSD1, PXDNL, RADIL, RAPGEF4, RASGRF1, RBM28, RELN, RETSAT, REXO4, RFX7, RGS7BP, RIC8A, RNF213, RNF31, RNH1, RORA, RPE65, RPTOR, RRAS,
RRBP1, RREB1, RRP1, RSAD1, RXYLT1, RYR1, SAA1, SAMD9, SBF1, SCN3A, SDCCAG8, SDR9C7, SEC31A, SEMA3F, SEMA5A, SGCE, SH2D3C, SH3TC1, SIAH1, SIPA1, SLC27A3, SLC4A5, SLC6A6, SLC7A10, SLIT1,
SLIT2, SMARCAL1, SMARCD2, SMG7, SMPD1, SMPD4, SOX1, SP6, SPANXN1, SPATA20, SPEN, SPHK1, SPTAN1, SPTBN5, SPTLC3, SRGAP1, SSTR3, SSX1, STK16, STK17B, SUSD1, SUSD2, SYT13, SYTL2, TAAR5,
TARS1, TAX1BP1, TCEA1, TCF20, TCF25, TCHHL1, TGFBI, THSD7B, TIPE1, TM2D1, TMCO6, TMEM123, TMEM131L, TMEM132E, TMEM201, TMEM86B, TMPRSS11B, TMPRSS15, TNFRSF12A, TNR, TONSL, TOR1AIP2, TP53, TRIML2, TRMT6,
TRPM3, TSPYL6, TTC19, TTC28, TTK, TTLL9, TTN, TUBE1, UGT1A3, UNC45A, USO1, USP1, USP29, USP34, USP38, USP40, VIL1, VPS37C, VSTM5, VTA1, WDR6, WDR87, WFS1, XAB2, XCL1,
XYLB, ZDHHC20, ZFP36, ZFYVE19, ZFYVE28, ZMYND8, ZNF107, ZNF264, ZNF274, ZNF280D, ZNF317, ZNF318, ZNF365, ZNF503, ZNF543, ZNF579, ZNF774
